GO term: cleavage furrow leading edge
Species: Candidozyma auris
Database: Gene Ontology annotations
Description: The 'trough' of the cleavage furrow. This is the part of the cleavage furrow closest to the contractile ring.
Identifier: GO:0090689
Parent terms: is a cellular anatomical structure; part of cleavage furrow
Aspect: cellular component
Evidence codes: IEA electronic annotation

Genes annotated directly (1):
- B9J08_002223: located in, IEA
